GO Biological Process Annotations 2025
Organism: Homo sapiens
Source: Harmonizome
curated annotations of genes with biological processes

KASH5, MAJIN, NUP98, TERB1, TERB2 (telomere localization; Any process in which a telomere is transported to, and/or maintained in, a specific location. (Gene Ontology, GO_0034397))
FUT4, FUT9 (Lewis x epitope biosynthetic process)
GPNMB (regulation of testosterone secretion; Any process that modulates the frequency, rate or extent of testosterone secretion. (Gene Ontology, GO_2000843))
CCL20, CCR6 (thymocyte migration)
AK3 (ITP metabolic process; The chemical reactions and pathways involving ITP, inosine triphosphate. (Gene Ontology, GO_0046041))
RBM24 (regulation of skeletal muscle fiber differentiation; Any process that modulates the frequency, rate or extent of skeletal muscle fiber differentiation. (Gene Ontology, GO_1902809))
CSN1S1 (response to dehydroepiandrosterone)
CXCR2 (interleukin-8-mediated signaling pathway; A series of molecular signals initiated by the binding of interleukin-8 to a receptor on the surface of a cell, and ending with regulation of a downstream cellular process, e.g. transcription. (Gene Ontology, GO_0038112))
FFAR4 (ghrelin secretion)
SLC38A2 (regulation of glutamate secretion, neurotransmission; Any process that modulates the frequency, rate or extent of glutamate secretion, neurotransmission. (Gene Ontology, GO_1903294))
ACE, FLT3, HELLS (mononuclear cell proliferation; The expansion of a mononuclear cell population by cell division. A mononuclear cell is a leukocyte with a single non-segmented nucleus in the mature form. (Gene Ontology, GO_0032943))
NF2 (Schwann cell proliferation; The multiplication or reproduction of Schwann cells, resulting in the expansion of their population. Schwann cells are a type of glial cell in the peripheral nervous system. (Gene Ontology, GO_0014010))
FHIT (diadenosine triphosphate metabolic process)
OAS2, PRL, XBP1 (regulation of lactation; Any process that modulates the frequency, rate or extent of lactation. (Gene Ontology, GO_1903487))
TREH (trehalose catabolic process; The chemical reactions and pathways resulting in the breakdown of trehalose, a disaccharide isomeric with sucrose and obtained from certain lichens and fungi. (Gene Ontology, GO_0005993))
RNF213 (lipid modification by small protein conjugation)
BRMS1L, LOC102724428, MYBBP1A, PTRH2, TLE5 (positive regulation of anoikis; Any process that activates or increases the frequency, rate or extent of anoikis. (Gene Ontology, GO_2000210))
LCN2, SLC22A17 (siderophore transport; The directed movement of siderophores, low molecular weight Fe(III)-chelating substances, into, out of or within a cell, or between cells, by means of some agent such as a transporter or pore. (Gene Ontology, GO_0015891))
DMRT1 (male germ cell proliferation; The multiplication or reproduction of male germ cells, resulting in the expansion of a cell population. (Gene Ontology, GO_0002176))
MALSU1, METTL18, USP21 (regulation of ribosome biogenesis; Any process that modulates the rate, frequency or extent of ribosome biogenesis. Ribosome biogenesis is the cellular process that results in the biosynthesis of constituent macromolecules, assembly, and arrangement of constituent parts of ribosome subunits. (Gene Ontology, GO_0090069))
AASDHPPT, ALDH1L1, ALDH1L2, PM20D2, ST20-MTHFS (folic acid-containing compound catabolic process; The chemical reactions and pathways resulting in the breakdown of folic acid and its derivatives. (Gene Ontology, GO_0009397))
SH2D3C, SLC44A4, SLC5A7 (acetate ester biosynthetic process; The chemical reactions and pathways resulting in the formation of an acetate esteran acetate ester, any carboxylic ester where the carboxylic acid component is acetic acid. (Gene Ontology, GO_1900620))
DDO, GOLT1A, GOT2 (aspartate catabolic process; The chemical reactions and pathways resulting in the breakdown of aspartate, the anion derived from aspartic acid, 2-aminobutanedioic acid. (Gene Ontology, GO_0006533))
NRP1, NRP2, PLXNA3, PLXNA4, SEMA3A, SEMA3F (trigeminal nerve morphogenesis)
SLC22A13, SLC5A8 (nicotinate transport; The directed movement of a nicotinateacetate into, out of or within a cell, or between cells, by means of some agent such as a transporter or pore. (Gene Ontology, GO_2001142))
B3GALT6, B3GAT3, CHST14, CSGALNACT1, CSGALNACT2, IDUA (dermatan sulfate proteoglycan metabolic process; The chemical reactions and pathways involving dermatan sulfate proteoglycan, any glycoprotein whose glycosaminoglycan units are dermatan sulfate (chondroitin sulfate B). Dermatan sulfate is a glycosaminoglycan with repeats consisting of beta-(1,4)-linked L-iduronyl-beta-(1,3)-N-acetyl-D-galactosamine 4-sulfate units. (Gene Ontology, GO_0050655))
PRKN (positive regulation of neurotransmitter uptake; Any process that activates or increases the frequency, rate or extent of the directed movement of a neurotransmitter into a neuron or glial cell. (Gene Ontology, GO_0051582))
AK5, CMPK1, DHODH, PRPS1L1, SLC4A7 (pyrimidine nucleotide biosynthetic process; The chemical reactions and pathways resulting in the formation of a pyrimidine nucleotide, a compound consisting of nucleoside (a pyrimidine base linked to a deoxyribose or ribose sugar) esterified with a phosphate group at either the 3' or 5'-hydroxyl group of the sugar. (Gene Ontology, GO_0006221))
CD24, FOXJ1, PROM1 (glomerular parietal epithelial cell differentiation; The process in which a relatively unspecialized cell acquires specialized features of a glomerular parietal epithelial cell. Glomerular parietal epithelial cells are specialized epithelial cells that form tight junctions as a barrier to protein transport. (Gene Ontology, GO_0072139))
PRKCD, SCARB2 (regulation of glucosylceramide catabolic process; Any process that modulates the frequency, rate or extent of glucosylceramide catabolic process. (Gene Ontology, GO_2000752))
